# Breast_Einav05_34genes

Organism: Homo sapiens
Source: GeneSigDB
Tissue: Breast
Study organism: Human
Platform: affy_HG-U95A
Source paper: PMID 16007187, GeneList1

Table 1 Genes that separate the ALL samples into two subgroups

Genes (32):
MORC3, LY6E, TDRD7, IFITM3, ERG, IRF7, RXRA, CMTR1, IFI6, TGIF1, OAS2, MX1, IFI44, IFIT3, PLSCR1, IRF9, STAT1, UBE2A, EIF2AK2, ADAR, SP100, PSME2, IFIT1, IFI35, BST2,
IFI44L, IFI30, UBE2L6, SP110, APOBEC3G, OAS1, ISG15
